Organism: Candida albicans SC5314
Source: Gene Ontology annotations
Aspect: biological process
Evidence codes: IBA biological aspect of ancestor; IEA electronic annotation; IGI genetic interaction; IMP mutant phenotype

Genes annotated directly (1):
- TRK1 (Trk1p): acts upstream of or within, IGI with SGD:S000003665, SGD:S000001758 PMID:19175416; IMP PMID:19175416; IEA | involved in, IBA

GO term: potassium ion import across plasma membrane
The directed movement of potassium ions from outside of a cell, across the plasma membrane and into the cytosol.
Identifier: GO:1990573
Parent terms: is a potassium ion transmembrane transport; is a inorganic cation import across plasma membrane
